Relations of Homo sapiens CHRNB1 in MSigDB transcription factor motif sets, through Pathway Commons

CHRNB1 has its expression controlled by MYOD1; SP1; TCF3; ZEB1.